Organism: Homo sapiens
Source: ChEA3, ARCHS4 co-expression library
Content: the 300 genes whose expression follows the factor's most closely across public RNA-seq samples

Co-expressed genes (300):
FAM216B, TEKT1, CIMAP3, CDHR3, UBXN10, SPAG6, CLXN, MAP3K19, ZBBX, SNTN, SPATA18, DTHD1, DRC1, CFAP43, DNAH9, DNAH3, RSPH1, SAXO2, DNAI1, GAS2L2, DNAH10, ZMYND10, DNAH12, ARMC3, CAPSL,
RSPH4A, STOML3, CCDC17, ANKRD66, HYDIN, CFAP45, CFAP70, CFAP157, DNAH6, DNAI2, DNAH5, LRRC46, MS4A8, FOXJ1, TPPP3, LDLRAD1, WDR38, ECT2L, NWD1, CCDC33, DRC3, CCDC146, CFAP100, CFAP126, DNAH2,
VWA3A, PLEKHS1, CIBAR2, DCDC2B, CYP4B1, ROPN1L, CCDC190, CFAP57, CFAP65, CFAP73, MORN5, DNAAF1, LRRC23, LRRC71, VWA3B, TSPAN1, CFAP52, TMEM231, SCGB1A1, SPAG17, CFAP46, LRRC10B, CHST9, CETN2, CD164L2,
SLC44A4, ABCA13, CFAP263, CCDC78, DNAH11, ODAD1, APOBEC4, CFAP91, FAM81B, ODAD2, SPEF2, DNAH7, TMEM190, CAPS, DNALI1, FHAD1, SPEF1, SPAG8, NEK10, PLEKHG7, CFAP44, EFHC1, MAPK15, FANK1, CLIC6,
TSPAN19, ALDH3B1, CFAP77, LOC102723475, CYP2F1, CROCC2, DYNLRB2, BPIFB1, PRR29, ADGB, CFAP144, TUBA4B, RP1, CNGA4, AGBL2, CIMIP2B, TTC29, MUC16, DYDC2, CDS1, ADH7, TSNAXIP1, DRC2, WFDC2, IFT172,
WDR49, SCGB3A1, DLEC1, NEK11, ERICH3, SERPINB11, CFAP206, AK7, TTLL9, MSMB, GSTA2, DNAAF3, TMEM232, AK8, ODAD4, ATP2C2, MUC5AC, LRRIQ1, CELSR1, SLPI, DZIP1L, MROH9, CACNG6, RIBC1, BBOF1,
DNAI3, NHLRC4, AGR3, ALOX15, DYNLT5, DRC9, RAB36, TEKT4, TEKT2, CCDC40, DNAI7, ALDH3A1, NSUN7, AKAP14, SAXO4, ODAD3, WFDC6, CFAP221, CRACDL, SRD5A2, TSPAN3, PPIL6, CCDC187, ANKUB1, CDHR4,
SPA17, TEX26, MDH1B, CCDC60, CCDC89, CC2D2A, MORN2, CFAP184, DNAJA4, RSPH10B, DUOX1, PRDX5, CFAP99, RABL2A, KATNIP, CCDC170, RABL2B, DYNC2H1, CYP2B7P, ENKUR, GSTA1, MARCHF10, NME5, NPHP1, MUC15,
IL5RA, CFAP61, CAPN9, TMEM67, LRP11, EFHB, MUC4, DCDC1, DRC7, CROCC, CXCL17, RSPH10B2, DNAI4, FRMPD2, RFX3, ST6GALNAC1, HSPD1P21, NEK5, DNAH1, ZNF440, DAW1, PACRG, SLC22A4, CHCHD4P5, IFT140,
LRRC43, CDO1, STK33, DNAAF11, LRRC18, SCNN1B, PIGR, OSCP1, PROM1, ALCAM, IFT27, CCDC39, CHST6, CYP2A13, DRC10, CFAP47, PROS1, SLC15A2, LRRC74B, ANKFN1, TTC21A, CLMN, TTYH1, SPATS1, MUC20,
CFAP210, MLF1, DHRS9, TCTN1, AQP3, CAPS2, TOGARAM2, SNCAIP, ZDHHC1, RSPH9, DNAJB13, KCNRG, EFHC2, TMC4, TJP3, AQP5, FAM227A, FAM187A, TIPE1, KIAA2012, ACOX2, IQUB, PLCH1, FRMPD2B, TUBB4B,
SPAG16, EFCAB10, ARMC2, ARHGAP39, CATSPERD, TTLL10, SEC14L3, GOLGA2P5, IFT57, TXNRD3, PIH1D2, RFX2, GPM6B, CIMAP1B, CDH26, PRR15, PPP1R42, EFCAB6, AMY1C, WNT9A, SLFN13, IFT70A, CES1, RRAD, FAM229B

Transcription factor: ZNF474 (zinc finger protein 474)
